Gene set: abnormal pulmonary alveolus wall morphology
Species: Mus musculus (genes given as human orthologs)
Database: Harmonizome dataset MPO Gene-Phenotype Associations
Link: http://www.informatics.jax.org/searches/Phat.cgi?id=MP:0010903
Set type: phenotype
Association: gene-phenotype associations from phenotyping studies of knockout mice
Measurement: association by various assays depending on phenotype

Genes (18):
CEBPA, CRB3, DKC1, FBN1, FUT8, GLCE, LTBP4, NABP2, PECAM1, PHF14, PSEN2, RAB38, SLC2A10, SLC35C1, SOCS1, SPTA1, TIMP3, WWTR1
